# GOBP_MONOATOMIC_ION_TRANSPORT

Organism: Mus musculus
Source: MSigDB 2026.2.Mm, GO biological process

monoatomic ion transport

Members (1275):
Abcb1a Abcb1b Abcb6 Abcb7 Abcb8 Abcc2 Abcc3 Abcc5 Abcc8 Abcc9 Abl1 Ace Actn2 Adcyap1 Adcyap1r1 Add2 Adora1 Adora2a Adrb1 Adrb2 Afg3l2 Ager Agrn Agt Agtr1a
Ahcyl1 Ahr Akap5 Akap6 Akap7 Akt1 Akt2 Akt3 Alg10 Alox5 Amigo1 Ank2 Ank3 Ankrd22 Ano1 Ano10 Ano2 Ano4 Ano5 Ano6 Ano7 Ano8 Ano9 Anxa5 Anxa6
Ap3b1 Ap3b2 Ap3d1 Aplnr Apol10a Apol10b Apol11a Apol11b Apol7a Apol7b Apol7c Apol7e Apol8 Apol9a Apol9b App Aqp1 Aqp2 Aqp6 Arc Arf1 Arhgap1 Arln Arrb2 Asic1
Asic2 Asic3 Asic4 Asic5 Asph Atf4 Atg5 Atg5lrt Atox1 Atp12a Atp13a2 Atp13a3 Atp13a4 Atp13a5 Atp1a1 Atp1a2 Atp1a3 Atp1a4 Atp1b1 Atp1b2 Atp1b3 Atp1b4 Atp2a1 Atp2a2 Atp2a3
Atp2b1 Atp2b2 Atp2b3 Atp2b4 Atp2c1 Atp2c2 Atp4a Atp4b Atp5f1a Atp5f1b Atp5f1d Atp5f1e Atp5mc1 Atp5mc2 Atp5mc3 Atp5me Atp5mg Atp5pb Atp5pd Atp5pf Atp6ap1 Atp6ap2 Atp6v0a1 Atp6v0a2 Atp6v0a4
Atp6v0b Atp6v0c Atp6v0d1 Atp6v0d2 Atp6v0e Atp6v0e2 Atp6v1a Atp6v1b1 Atp6v1b2 Atp6v1c1 Atp6v1c2 Atp6v1d Atp6v1e1 Atp6v1e2 Atp6v1f Atp6v1g1 Atp6v1g2 Atp6v1g3 Atp6v1h Atp7a Atp7b Atp8b1 Atpsckmt B2m Bak1
Bax Bcl2 Bdkrb1 Best1 Best2 Best3 Bhlha15 Bin1 Bmp4 Bpifa1 Bpifa5 Bsnd C2cd6 Cab39 Cabp1 Cachd1 Cacna1a Cacna1b Cacna1c Cacna1d Cacna1e Cacna1f Cacna1g Cacna1h Cacna1i
Cacna1s Cacna2d1 Cacna2d2 Cacna2d3 Cacna2d4 Cacnb1 Cacnb2 Cacnb3 Cacnb4 Cacng1 Cacng2 Cacng3 Cacng4 Cacng5 Cacng6 Cacng7 Cacng8 Calca Calcrl Calhm1 Calhm2 Calhm3 Calhm4 Calhm5 Calhm6
Calm1 Calm2 Calm3 Calml3 Camk2a Camk2b Camk2d Camk2g Capn3 Car2 Car7 Cask Casq1 Casq2 Casr Catsper1 Catsper2 Catsper3 Catsper4 Cav1 Cav3 Cbarp Ccdc51 Cckar Ccl19
Ccl2 Ccl21a Ccl21b Ccl3 Ccl5 Ccl8 Ccn2 Ccr1 Ccr1l1 Ccr5 Ccr7 Cd19 Cd300a Cd4 Cd63 Cd84 Cdh23 Cdk2 Cdk5 Cdkn1b Cemip Cftr Chd7 Cherp Chgb
Chp1 Chp2 Chrm1 Chrm5 Chrna1 Chrna10 Chrna2 Chrna3 Chrna4 Chrna5 Chrna6 Chrna7 Chrna9 Chrnb1 Chrnb2 Chrnb3 Chrnb4 Chrnd Chrne Chrng Clca1 Clca2 Clca3a1 Clca3a2 Clca3b
Clca4a Clca4b Clcc1 Clcn1 Clcn2 Clcn3 Clcn4 Clcn5 Clcn6 Clcn7 Clcnka Clcnkb Cldn10 Cldn16 Clec4b1 Clic1 Clic3 Clic4 Clic5 Clic6 Clns1a Cltc Cnga1 Cnga2 Cnga3
Cnga4 Cngb1 Cngb3 Cnksr3 Cnnm2 Cnnm4 Cnr1 Cntn1 Coa8 Commd1 Commd3 Coro1a Cox4i2 Cox5a Cox7a1 Cpox Cracr2a Cracr2b Crbn Creb3 Crh Crhr2 Ctnnb1 Ctns Ctss
Cul3 Cx3cl1 Cxcl1 Cxcl10 Cxcl12 Cxcl9 Cxcr3 Cxcr4 Cyba Cybc1 Cyc1 Cyp27b1 Cysltr1 Ddit3 Dhrs7c Diaph1 Dlg1 Dmd Dmpk Dmxl2 Dnm1l Dnm2 Dpp10 Dpp6 Drd1
Drd2 Drd3 Dspp Dysf Edn1 Edn3 Ednra Ednrb Efhb Egf Ehd3 Epb41 Epm2a Epo Eppin Erln Ero1a F2 F2r F2rl3 Faim2 Fasl Fbxo11 Fcrl5 Ffar1
Fgf12 Fgf13 Fgf14 Fgf2 Fhl1 Fkbp1a Fkbp1b Fkbp4 Flna Flvcr1 Flvcr2 Fmr1 Ftdc1 Ftdc2 Fth1 Fthl17a Fthl17b Fthl17c Fthl17e Fthl17f Ftl1 Ftmt Fxn Fxyd1 Fxyd2
Fxyd3 Fxyd4 Fxyd5 Fxyd6 Fxyd7 Fyn G6pd2 G6pdx Gabra1 Gabra2 Gabra3 Gabra4 Gabra5 Gabra6 Gabrb1 Gabrb2 Gabrb3 Gabrd Gabre Gabrg1 Gabrg2 Gabrg3 Gabrp Gabrq Gabrr1
Gabrr2 Gabrr3 Gas6 Gcg Gck Ghitm Gimap3 Gimap5 Gja1 Gja4 Gja5 Gjc1 Gjc2 Gjd3 Glp1r Glra1 Glra2 Glra3 Glra4 Glrb Gm28040 Gnai2 Gnao1 Gnaq Gnas
Gnb2 Gopc Gp1ba Gp1bb Gp5 Gp9 Gpd1l Gper1 Gpm6a Gpr35 Gpr39 Gpr89 Gramd2a Gria1 Gria2 Gria3 Gria4 Grid1 Grid2 Grik1 Grik2 Grik3 Grik4 Grik5 Grin1
Grin2a Grin2b Grin2c Grin2d Grin3a Grin3b Grina Grk6 Grm6 Grm7 Grxcr1 Gstm7 Gsto1 Guca2b Hamp Hamp2 Hbp1 Hcn1 Hcn2 Hcn3 Hcn4 Hcrt Heph Hes1 Hfe
Hif1a Hk1 Homer1 Homer2 Homer3 Hpn Hpx Hrc Hrh1 Hrh3 Hsd3b2 Hsd3b3 Hsd3b6 Hspa9 Htr1a Htr1b Htr2a Htr2b Htr2c Htr3a Htr3b Htr7 Hvcn1 Ibtk Icam1
Ifng Igf1 Ikbkb Il13 Il16 Il4 Inhca Inpp5k Iscu Isl1 Itgav Itgb3 Itpr1 Itpr2 Itpr3 Itpripl1 Jak3 Jph3 Jph4 Jsrp1 Kcna1 Kcna10 Kcna2 Kcna3 Kcna4
Kcna5 Kcna6 Kcna7 Kcnab1 Kcnab2 Kcnab3 Kcnb1 Kcnb2 Kcnc1 Kcnc2 Kcnc3 Kcnc4 Kcnd1 Kcnd2 Kcnd3 Kcne1 Kcne2 Kcne3 Kcne4 Kcne5 Kcnf1 Kcng1 Kcng2 Kcng3 Kcng4
Kcnh1 Kcnh2 Kcnh3 Kcnh4 Kcnh5 Kcnh6 Kcnh7 Kcnh8 Kcnip1 Kcnip2 Kcnip3 Kcnip4 Kcnj1 Kcnj10 Kcnj11 Kcnj12 Kcnj13 Kcnj14 Kcnj15 Kcnj16 Kcnj2 Kcnj3 Kcnj4 Kcnj5 Kcnj6
Kcnj8 Kcnj9 Kcnk1 Kcnk10 Kcnk12 Kcnk13 Kcnk15 Kcnk16 Kcnk18 Kcnk2 Kcnk3 Kcnk4 Kcnk5 Kcnk6 Kcnk7 Kcnk9 Kcnma1 Kcnmb1 Kcnmb2 Kcnmb3 Kcnmb4 Kcnn1 Kcnn2 Kcnn3 Kcnn4
Kcnq1 Kcnq2 Kcnq3 Kcnq4 Kcnq5 Kcnrg Kcns1 Kcns2 Kcns3 Kcnt1 Kcnt2 Kcnu1 Kcnv1 Kcnv2 Kel Kif5b Kiss1r Klhl3 Lamp1 Lamp2 Large1 Lasp1 Lck Lcn2 Lep
Letm1 Letm2 Lgals3 Lhcgr Lilra5 Lime1 Lmtk2 Lpar3 Lrp2 Lrrc26 Lrrc38 Lrrc52 Lrrc55 Lrrc8a Lrrc8b Lrrc8c Lrrc8d Lrrc8e Ltf Lyn Maged2 Magt1 Maip1 Maob Map3k7
Mchr1 Mcoln1 Mcoln2 Mcoln3 Mcu Mcub Mcur1 Meltf Mettl21c Mfsd4b5 Mfsd8 Micu1 Micu2 Micu3 Mllt6 Mmgt1 Mmgt2 Mmp9 Mrln Mrs2 Ms4a1 Ms4a2 mt-Atp6 mt-Atp8 mt-Co1
mt-Co2 mt-Co3 mt-Cytb mt-Nd1 mt-Nd2 mt-Nd3 mt-Nd4 mt-Nd4l mt-Nd5 mt-Nd6 Mt3 Mtnr1b Mtor Myb Mylk Myo1b Myo5a Nalcn Nalf1 Ncs1 Ndfip1 Ndfip2 Ndufa10 Ndufa2 Ndufb7
Ndufs1 Ndufs2 Ndufs3 Ndufs4 Ndufs7 Ndufs8 Ndufv1 Ndufv2 Nectin1 Nedd4 Nedd4l Nek4 Nfatc1 Nfatc3 Ngf Nherf1 Nherf2 Nipa1 Nipa2 Nipal1 Nipal2 Nipal3 Nipal4 Nipsnap2 Nkain1
Nkain2 Nkain3 Nkain4 Nkx2-5 Nlgn3 Nmur1 Nmur2 Nnt Nol3 Nos1 Nos3 Nppa Npsr1 Nr3c2 Nsf Ntsr1 Oca2 Oga Opa1 Oprd1 Oprk1 Oprl1 Oprm1 Orai1 Orai2
Orai3 Osr1 Ostm1 Otop1 Otop2 Otop3 Oxsr1 P2rx1 P2rx2 P2rx3 P2rx4 P2rx5 P2rx6 P2rx7 P2ry1 P2ry12 P2ry4 P2ry6 Pacc1 Pacsin3 Panx1 Panx2 Panx3 Park7 Pawr
Pcsk9 Pcyox1 Pde4b Pde4d Pdgfb Pdgfrb Pdpk1 Pdzk1 Per1 Pex5l Pgrmc2 Phb2 Piezo1 Piezo2 Pik3c2a Pik3cg Pirt Pkd1 Pkd1l1 Pkd1l2 Pkd1l3 Pkd2 Pkd2l1 Pkd2l2 Pkdrej
Plcb1 Plcb2 Plcb3 Plcb4 Plce1 Plcg1 Plcg2 Plch1 Plch2 Plcl1 Plcl2 Plcz1 Pllp Pln Plp1 Plpp4 Pml Ppp3ca Ppp3cb Ppp3cc Ppp3r1 Ppp3r2 Prkca Prkcb Prkce
Prkd1 Prkg1 Prkg2 Prnp Prss30 Prss8 Psen1 Psen2 Ptafr Pten Ptgdr2 Ptger2 Ptger3 Ptger4 Ptgs2 Ptk2b Ptpn22 Ptpn3 Ptpn6 Ptprc Pxk Rab11b Ramp1 Ramp2 Ramp3
Rangrf Rapgef3 Rcvrn Reln Rem1 Rep15 Rgn Rgs4 Rgs7 Rgs9 Rhoa Rnasek Romo1 Ryr1 Ryr2 Ryr3 S100a1 S100a6 Saraf Scara5 Scn10a Scn11a Scn1a Scn1b Scn2a
Scn2b Scn3a Scn3b Scn4a Scn4b Scn5a Scn7a Scn8a Scn9a Scnn1a Scnn1b Scnn1g Sco1 Sec61a1 Selenok Selenon Serpine1 Serpine2 Sestd1 Sfxn1 Sfxn2 Sfxn3 Sfxn4 Sfxn5 Sgk1
Sik1 Slc11a1 Slc11a2 Slc12a1 Slc12a2 Slc12a3 Slc12a4 Slc12a5 Slc12a6 Slc12a7 Slc12a8 Slc12a9 Slc13a1 Slc13a2 Slc13a3 Slc13a4 Slc13a5 Slc15a1 Slc15a2 Slc15a4 Slc16a1 Slc17a1 Slc17a2 Slc17a3 Slc17a4
Slc17a6 Slc17a7 Slc17a8 Slc18a1 Slc18a2 Slc18a3 Slc18b1 Slc19a1 Slc1a1 Slc1a2 Slc1a3 Slc1a4 Slc1a6 Slc1a7 Slc20a1 Slc20a2 Slc22a1 Slc22a17 Slc22a18 Slc22a2 Slc22a6 Slc23a1 Slc24a1 Slc24a2 Slc24a3
Slc24a4 Slc24a5 Slc25a11 Slc25a12 Slc25a13 Slc25a14 Slc25a18 Slc25a22 Slc25a23 Slc25a25 Slc25a27 Slc25a28 Slc25a3 Slc25a37 Slc25a4 Slc25a5 Slc26a1 Slc26a10 Slc26a11 Slc26a2 Slc26a3 Slc26a4 Slc26a5 Slc26a6 Slc26a7
Slc26a8 Slc26a9 Slc28a3 Slc29a4 Slc30a1 Slc30a10 Slc30a2 Slc30a3 Slc30a4 Slc30a5 Slc30a6 Slc30a7 Slc30a8 Slc30a9 Slc31a1 Slc31a2 Slc32a1 Slc34a1 Slc34a2 Slc34a3 Slc35g1 Slc36a1 Slc36a2 Slc36a3 Slc38a1
Slc38a2 Slc38a4 Slc38a5 Slc38a7 Slc39a1 Slc39a10 Slc39a11 Slc39a12 Slc39a13 Slc39a14 Slc39a2 Slc39a3 Slc39a4 Slc39a5 Slc39a6 Slc39a7 Slc39a8 Slc39a9 Slc40a1 Slc41a1 Slc41a2 Slc41a3 Slc46a1 Slc46a3 Slc47a1
Slc47a2 Slc48a1 Slc4a1 Slc4a10 Slc4a11 Slc4a2 Slc4a3 Slc4a4 Slc4a5 Slc4a7 Slc4a8 Slc4a9 Slc5a1 Slc5a10 Slc5a11 Slc5a12 Slc5a2 Slc5a3 Slc5a4a Slc5a4b Slc5a5 Slc5a6 Slc5a8 Slc5a9 Slc6a1
Slc6a11 Slc6a12 Slc6a13 Slc6a14 Slc6a15 Slc6a16 Slc6a17 Slc6a18 Slc6a19 Slc6a2 Slc6a20a Slc6a20b Slc6a21 Slc6a3 Slc6a4 Slc6a5 Slc6a6 Slc6a7 Slc6a8 Slc6a9 Slc7a11 Slc8a1 Slc8a2 Slc8a3 Slc8b1
Slc9a1 Slc9a2 Slc9a3 Slc9a4 Slc9a5 Slc9a6 Slc9a7 Slc9a8 Slc9a9 Slc9b1 Slc9b2 Slc9c1 Slco1a4 Slco2b1 Slmap Sln Smdt1 Snap25 Snca Snta1 Snx27 Snx3 Spg11 Spg7 Sphk2
Spink1 Sptbn4 Sri Srl Stac Stac2 Stac3 Stc1 Stc2 Steap2 Steap3 Steap4 Stim1 Stim2 Stimate Sting1 Stk39 Stom Strit1 Sumo1 Surf1 Taco1 Tacr2 Tcaf1 Tcirg1
Tesc Tfr2 Tfrc Tg Tgfb1 Tgfb2 Thy1 Timd2 Tlr9 Tmbim1 Tmbim4 Tmbim6 Tmc1 Tmc2 Tmc3 Tmc4 Tmc5 Tmc6 Tmc7 Tmc8 Tmco1 Tmco3 Tmem109 Tmem120a Tmem150c
Tmem163 Tmem165 Tmem168 Tmem175 Tmem266 Tmem37 Tmem38a Tmem38b Tmem43 Tmem63a Tmem63b Tmem63c Tmem65 Tmem87a Tmem94 Tmx1 Tomm40 Tpcn1 Tpcn2 Tpte Trdn Trem2 Trf Trpa1 Trpc1
Trpc2 Trpc3 Trpc4 Trpc5 Trpc6 Trpc7 Trpm1 Trpm2 Trpm3 Trpm4 Trpm5 Trpm6 Trpm7 Trpm8 Trpv1 Trpv2 Trpv3 Trpv4 Trpv5 Trpv6 Tsc1 Tspan13 Tspan18 Tspo Ttyh1
Ttyh2 Ttyh3 Tusc3 Ubash3b Ubqln1 Ubr3 Ucn Ucp1 Ucp2 Ucp3 Umod Unc79 Unc80 Uqcrfs1 Uqcrh Usp2 Vdac1 Vdac2 Vdac3 Vdr Vip Vmn2r19 Vmn2r20 Vmn2r21 Vmn2r22
Vmn2r23 Vmn2r24 Vmn2r53 Vmn2r54 Vmn2r55 Vmn2r56 Vmn2r80 Vmn2r81 Vmp1 Vps4b Wfs1 Wnk1 Wnk2 Wnk3 Wnk4 Wnt3a Wwp2 Xcl1 Xcr1 Ywhae Ywhah Ywhaq Zdhhc13 Zfas1 Zmpste24

Exact source: GO:0006811
